Organism: Homo sapiens
Source: Harmonizome dataset GO Biological Process Annotations 2025
Set type: biological process
Association: gene-biological process associations from curated gene annotations
Measurement: association by literature curation

Genes (2):
GAMT, GATM

Gene list: creatine biosynthetic process
The chemical reactions and pathways resulting in the formation of creatine, N-[amino(imino)methyl]-N-methylglycine. Creatine is formed by a process beginning with amidino group transfer from L-arginine to glycine to form guanidinoacetate, followed by methyl group transfer from S-adenosyl-L-methionine to guanidinoacetate; it is then is phosphorylated to form a pool that stores high energy phosphate for the replenishment of ATP during periods of high, or fluctuating energy demand. In animals, most creatine is transported to and used in muscle. (Gene Ontology, GO_0006601)
Link: http://amigo.geneontology.org/amigo/term/GO:0006601
